Lamp2
Mus musculus, miEAA, NPInter mature

microRNAs (12):
- mmu-miR-136-3p
- mmu-miR-145a-3p
- mmu-miR-1897-3p
- mmu-miR-1898
- mmu-miR-1930-5p
- mmu-miR-323-3p
- mmu-miR-470-3p
- mmu-miR-509-3p
- mmu-miR-669i
- mmu-miR-669j
- mmu-miR-802-5p
- mmu-miR-880-3p
